Gene list: COV434
Species: Homo sapiens
Database: Harmonizome dataset Klijn et al., Nat. Biotechnol., 2015 Cell Line Gene Expression Profiles
Description: cell line derived from ovary (Cancer Cell Line Encyclopedia)
Set type: cell line
Association: gene-cell line associations by differential expression of gene across cell lines
Measurement: gene expression by RNA-seq

High expression (919):
DOCK7, CA11, SEPTIN10, RAP2B, PRRG4, TCTN3, NLGN3, HSD17B14, SERTAD2, LOC100288162, NUP93, LAG3, NPIPA3, NPIPA2, CC2D2B, RBMS1, NOMO1, MED14, ITPR1, CTDSP1, ATG4C, ERC1, ARID5B, USP9X, RAPGEF2,
N4BP1, BPGM, DPF1, SORBS1, SLC17A5, FOXN3, SKIDA1, ZNF436, CHN1, FNIP2, CCNJ, PCTP, SAXO6, MTM1, RAB8B, RAP1B, ARHGEF26, MIR1915HG, ZFP64, NR4A2, SIAH1, TMBIM1, DIXDC1, B4GALT6, DLG3,
DHX8, MAML2, EIF2AK4, MDGA1, ENAH, KCNN1, LOC100507577, PDLIM5, KCNK6, ARL4D, ENTPD1, NTN4, TMSB4X, FOCAD, ZMYND8, LACTB, SYNE2, SGPP1, RRAGA, NPIPA1, AAMP, ROBO1, FUT8-AS1, RNASE4, PRSS12,
APH1B, SRP9, MACF1, TOM1L2, NAB1, CNN2, HSPA4L, CXorf38, SOWAHC, FBXO44, CBX6, TRMT44, PIK3R4, PTMS, EIF3M, SAT2, CCDC73, MAMSTR, PTCH1, PPTC7, CHD9, MAP3K7, FUT2BP, LOC100507346, HEY1,
ETFDH, ASAP3, ANG, MYL6B, RPS27L, ZNF561, FERMT2, ROCK1, PUM1, ACTRT3, CATSPERG, C4orf46, ARHGEF40, CFAP69, ID3, KANK3, LOC100507131, HACE1, FBXO22, FBXO22-AS1, HDAC9, DNAJB5, GLI1, NR2F1, CDK1, PIANP,
KIF21A, CIC, MLF2, MTCH1, SFMBT1, ISYNA1, CCND3, FUT8, AGAP2, MARCHF9, CBY1, PHLPP2, ENTPD1-AS1, NEBL, QSER1, GLIS3, CAND2, PLEKHG1, EPHX1, STAU2, ARID1A, PLCB4, LOC401068, SIX5, BRI3BP,
LOC100507373, CALD1, BFAR, SSPOP, KPNA5, PNPLA6, CDPF1, GDPD1, RTBDN, ARL4A, CROCC, SRF, DRC3, PARN, MFSD8, GAS2L1, SNRPF, DHX30, RDH10, ATP2A1, TIGAR, TAP1, ACOX3, PNKD, GPR176,
ADGRL1, LOC646778, USP1, TMTC3, PXYLP1, PDE3B, GREB1L, PLEKHG2, SPAG7, IDH3G, WDFY2, FNBP1L, SLC17A7, MYL9, KIF1B, PPP1R12A, ATP9A, OTUD4, SMG8, LAMB2, AKAP6, NIPSNAP1, CNN1, ZNF518A, FCHO1,
FSIP1, ZBTB5, POFUT4, TPM2, TNRC18, C1QL4, TAF8, SANBR, ASCC3, BHLHE40, CEP290, ATAD2B, PRRT1, GMEB1, MAP3K12, NCKIPSD, PRICKLE4, RPS6KB1, RBFOX2, NME4, BCAT2, ADGRB2, TFDP2, MUS81, TLCD2,
PPWD1, NFIB, CATIP, MT1X, FKBP1B, EEF1A1, DDX19A, ZNF37A, PRRT2, NUP62, ANK3, TUBD1, SAE1, CBX8, BICRAL, PUDP, ALDH18A1, ATF2, LDB1, SLC25A41, GPR137C, DOCK3, SLC38A2, ZFHX2, CENPK,
PRAF2, RGS5, LOC100507033, PDP2, PIM1, ZNF436-AS1, POLH, SHBG, TMEM253, LOC400927, C6orf120, LOC100289092, DOCK1, ZBTB8A, NDUFA6-DT, ALG13, ZNF771, ABCA3, MEIOB, VMP1, CAMK1, ZNF81, SAMHD1, GPRASP1, MTO1,
TRIM23, PHF13, COTL1, SCAF8, REEP2, RSPH4A, MLLT10, TMEM217, AACS, PHF21A, CCDC121, CALM3, NFYC, USP49, NDUFB11, NECTIN2, LOC285819, LOC730098, SLC25A23, IREB2, SKA2, ZNF217, ZNF467, C5orf24, NR2F2,
BOLA3-DT, HSPA1L, SMARCD3, CGRRF1, HIBCH, HSD17B1, ZNF876P, AMDHD1, MTA2, MECP2, SLC6A16, ADAMTS6, ABHD8, ACTA2, C1orf216, TMEM80, IRS1, IGFBP7, BMPR2, AHDC1, FAM168A, PDE4D, DCST2, GATM, EMC9,
CEND1, SPACA6, PNKP, ELOA-AS1, FOXO4, ASPNAT, CELF5, KCNQ4, BYSL, MTMR1, IRF1, IRF2BPL, DCAF5, NFYC-AS1, RAB18, SGSM2, H3C2, BORCS6, TADA2B, LINC01560, SNORD103B, FBXO2, DCUN1D4, PPM1D, AMFR,
TTC28, SLC11A1, TEX28, DENND5A, LRFN1, KCTD13, H2AC13, ZNF341, GRIN3B, PHPT1, FBXL16, PLCXD1, ZMYM3, SLC12A5, FAM169A, TNNT1, ANKRD13B, LARS2, OGG1, CSTF3, TMEM59L, KBTBD6, MSL1, PLXDC1, TLE3,
HMGN4, CSRNP2, TLCD3A, LOC100129484, FANCC, PEX13, ANKRD34A, DCST1, KCNIP2, NCOA3, ESR2, ZNF512B, SNAI3-AS1, DDB2, LOC399491, EMD, SLC25A30, PIP5K1A, APC2, TEAD2, FOXJ2, TRAPPC2, BTRC, MLLT3, EOLA2-DT,
ZNF624, PNCK, PRX, SNX2, DHX37, RASA2, DFFA, BBC3, NME3, H3C10, PALM, ZBTB38, RABEP1, CACNA2D2, FYCO1, KCNIP2-AS1, TOB2, TEKT4P2, CAMKK2, POMGNT2, RGS2, ZNF846, LINC01816, ASIC1, PSMB9,
HDGFL2, SLC30A4, PRO0611, BMPR1A, SESN1, ODAD1, MYNN, SCAMP5, TAGLN, APOE, KCTD17, PSMB8-AS1, GCA, ZNF248, SERTAD3, CNNM2, MED11, TXNDC15, MIR22, C17orf58, XPC, CYP2D6, SNRNP40, TLE2, ALG10B,
CDK4, RAB9A, SLC35E3, ATPAF2, ANO7, NLGN2, MAML1, LOC100129781, ZFP69B, DCAKD, HYAL2, MPP2, CREM, VHL, SP1, SLC2A13, RIMS3, TAB1, ZNF483, ARHGEF39, GPR162, RAD52, NKAIN1, THTPA, LOC100130219,
GCAT, FBXO36, PDE4C, HSDL2, FSCN2, R3HDM1, ZBTB37, TMEM94, DHFR2, RBM10, CARINH, LTBP4, FN3K, H2AC11, CASKIN2, H2BC13, SLC39A10, PLPP1, SEMA6B, TRIM69, KDM5C, LINC00663, LOC100506504, BCL3, CYFIP1,
SERPINF1, BAHD1, QPCTL, RNFT1, NIPA1, KIF5A, TBCC, VASP, TLL2, STOX1, RUSC1, SNX24, ABI2, HCFC1R1, PKD1P1, CCDC107, GK5, MIR761, DNAAF3, CBLN3, SIDT2, SREBF1, MBD5, PAFAH1B1, SNURF,
SNRPN, NLRC5, NOMO3, MUM1, CNOT3, PEX11G, ELOA, RPL7, DNM3, KIRREL2, LTA4H, TSTD3P, UBFD1, TBC1D22B, MIR2277, TUBB4A, NFAT5, CYB5D2, JPH3, CRK, LINC00630, ERCC1, SETD1B, KBTBD3, HILPDA,
PLEKHA8, APLP1, RGS9BP, PRR19, RTN2, DBP, STAT1, LSM11, CLIP3, GGN, LOC100130331, ARAF, SHFL, TOB1, CCNT2-AS1, PPID, TRIM5, IL4I1, DDX41, SRP14, MCOLN1, AASDHPPT, CIAO1, NSD1, RNF31,
QRICH1, MAP3K15, AMBRA1, NACAD, MRPS28, ARL10, MCM3AP, UNC13A, CUEDC2, MYORG, ARID3C, ZNF778, SEPTIN2, ANKRD19P, STEAP2, TCTA, SETMAR, RNF111, MDM2, ANKDD1A, RSU1, STARD4, CEP68, HMOX1, MAST1,
GDF1, GOPC, POMZP3, SNORD38B, SNAPC3, SEMA6C, ATF5, ZFYVE26, FKTN, TBX1, ADAMTSL4, MYH10, MXRA7, PXMP4, PPP1R13L, TBC1D17, MIR4751, DYNLT1, CERS1, FTCD, CASP7, SLC43A2, MLST8, MAPK8IP2, PPM1J,
NR4A3, LRRC41, SLC46A1, IP6K2, PRKACA, BAX, PSMA1, POLR1E, GID4, LOC100293704, PAFAH1B3, ZNF575, FLCN, VPS54, ZNF41, RAB11FIP3, ERCC6L2, NT5C3B, PTOV1, LOC100505666, ASMTL, LGALSL, LRRC20, EID2, FDXR,
MTMR9, SGTB, ERICH6, ZNF142, BEND3P3, PJA2, RASIP1, AGAP2-AS1, ASMTL-AS1, USP25, ZNF174, FTX, CIMIP7, COQ8B, ZNF25, LINC01521, TAOK2, TM2D3, GLIS2, NUDT13, HBP1, INPP1, SNTA1, ANO8, ZNF346,
UBE4B, ZSWIM5, CFL1, ATN1, PRR14, CCDC71, GEMIN8, MEIOC, LBR, CDIP1, LINC01963, ZC3HAV1L, EP300, SCARB1, ZNF580, NFATC2IP, PSKH1, ZNF37BP, KCNRG, BIVM, STX10, CA12, AGBL3, LRRC57, ZSWIM8,
CSPG5, ERF, SPINT2, ELAVL1, MATK, SCAF11, VPS37D, MATN1, PSME2, SHANK3, TMEM145, TMEM187, DAPK3, TBC1D32, B9D1, APOBEC3F, TNFSF12, MEGF11, LOC730183, LOC100507217, ANKRD16, ZBTB34, STAT5B, SHPRH, PPP5D1P,
VCL, ZSWIM8-AS1, TSC22D1-AS1, SARM1, AQP11, CCNT2, PGAM1, DELE1, ARIH2, DHRS12, NICN1, CHD2, CAPZB, PLCD4, ADAM17, DDHD1, MRPL34, LZTR1, FAM151B, S1PR5, ARID2, GRIK1, SPARCL1, MIR4442, PRKX,
BTN2A1, PCCB, LOC113230, GLIDR, ATF7, ST6GALNAC6, PRPS2, GRIN2C, DLG4, SLX4, BLTP3A, DRC2, TLDC2, CHM, UCK1, E2F2, ZFAND3, ACER2, MAPT, COQ10A, RNF38, VAMP2, ZNF414, APPBP2, ZNF354B,
MIR4750, TTC28-AS1, VASH1, TRAPPC1, H2BC7, TADA3, GALNS, SLC25A20, TMCC1-DT, UROS, KBTBD7, UBTD2, GAMT, KCTD21-AS1, CTRL, LOC124685, RAF1, ENTREP3, PRKCI, PHKA2, TSPYL2, BEND3, CCDC88A, CD4, RILPL1,
BRSK2, GAPVD1, OGFOD1, PPP2R5B, L3MBTL1, POMT1, RPSA2, NLRX1, LOC100131347, TDP1, PARP2, SIRT4, SLC71A1, CDS2, AKIP1, NDST2, NDRG3, TBCD, KLHL22, MTHFR, MOV10, KDM8, LOC100294145, B4GALNT1, MIR4667,
RNF8, SLC25A42, TRIM78P, SHF, BTN3A1, SNORD103A, IPO5, ATG9A, DDX20, ABCA7, CUL7, ZFP14, CLCN5, TP53I3, THAP3, RFXAP, RHBDL3, SPTBN4, TMEM259, RNFT2, RSF1, TMEM151A, MIR4749, TMPRSS6, MTR,
KCNH3, SUCO, NREP, KLHL10, CHRM4, CCDC192, C3orf18, FBXO6, ABT1, FBXO17, ZFX, RAB11B, GYS1, KDM6B, TMEM143, RAB6B, FBXO46, MED12L, KCTD7, SLC26A6, FBXO24, STXBP4, LINC01431, VARS2, STPG3-AS1,
DIPK1B, KIAA1958, SESN2, TCEANC, ADAP2, STRN3, ZNF79, MPI, HECTD4, CBS, MAP1LC3A, SLC2A4, ACP4, FLJ22184, PLPPR3, SMARCA1, ZFR2, BMP8A, ACADSB, TMEM115, KIF28P, MST1P2, ABCC5, MFSD6, OTUD3,
TRPC1, GRHPR, LOC100652999, HCFC1, ABCC11, SUGT1P3, C17orf100, POLRMT, ZNF2, UBE2A, GIT1, EHMT1, LYRM9, EID2B, USO1, ZYG11B, NEXN-AS1, IPO5P1

Low expression (613):
LRCH1, ANAPC13, PDP1, LINC-PINT, SLC19A2, MYLIP, RGS3, CUL9, GALNT7, ITPKB, ZHX2, SEPTIN9, ARMCX3, IFT46, SPATA32, FAM107B, SNHG28, IQCH, MAP3K5, MIR4639, CASC2, GLRX, TIGD2, LEKR1, ZSCAN29,
ETV7, ZNF619, TBXAS1, MTLN, LOC646999, LMO4, KCTD3, LACC1, LRRCC1, GLMP, SEC16B, EHHADH-AS1, MIR4435-2HG, FAM13A, LOC100506746, LOC100130691, BTG1, ZNF22, OSBPL7, TRAF3IP2, SMARCA2, RMDN2, ABRACL, SH3BP1, IFT57,
MBNL2, SH2D2A, ATP1A1-AS1, TAGLN2, TSC22D3, LINC00963, LOC100128130, SLC44A1, CDCA7L, TIPARP, ANXA5, RIN3, REPS2, IER5, PHLPP1, LOC646021, HMGA1P8, KRT10, NME7, CLEC2D, ATP1A1, PPP3CA, LOC100506860, CBR3-AS1, MICAL2,
AGPS, ZNF827, LOC100128077, SUSD1, NHSL1-AS1, ALPK1, SLC38A1, RNASEL, TCEAL8, UBALD2, TLR6, SERPINB8, YPEL3, ZNRF2, ASAH2B, DEPP1, DNAH11, CD47, AZIN1, NIPAL2, CFAP57, TCN2, CD55, MAP3K14-AS1, SLC5A10,
SLU7, KRT10-AS1, FCMR, BOC, RHOBTB3, RARA, SH3TC1, RUNX2, ATXN1, PPP3R1, PCED1B, LONRF3, THEM4, BDH1, TRIM56, PRDX2, SFXN3, AGAP11, ACTR3C, RUNX1, CALM2, SERPINB1, STING1, ODF2L, LGALS8,
ANXA6, PCK2, GSDMD, CFAP45, S100A10, CSTF2T, OXR1, SAMD9, CAMK2D, HIVEP2, ATF6, FAM13A-AS1, LINC00526, EFCAB12, FUT4, SACK1G, DUSP10, SDC4, LOC374443, CPEB2, LOC100129104, STEAP3, CASP4, TRIM38, AQP3,
HES1, LRRC61, FRMD4B, RALGPS2, TXNIP, FZD6, ENO4, PARP8, TBC1D8B, PIR, PIR-FIGF, S100A11, EHHADH, ZSWIM6, SLC18B1, SEL1L3, RIN2, IGF1R, ELF4, KIFC3, HOXB3, FHAD1, SP140L, ARHGEF28, TBC1D4,
CTSC, RADX, GPD2, PKD1L1, FOXP1, ITPR3, TMEM62, NDUFA5, STK17B, LOC100049716, HTATIP2, ARHGEF19, DNAJC15, PLEKHA2, SOX4, TIMP1, ERLEC1, C1RL-AS1, CIB1, RGL2, PPP1R11, SLC3A2, MYD88, ENO2, PPP1R3B,
ANKEF1, PIM3, OSBPL10, UBE2E1, SLC12A8, S100A13, OXCT1, SLC39A8, CAPN12, STK17A, CCNJL, EHD4, SSPN, C4orf36, CLMB, ZNF516, ACOX2, ARAP3, SP100, FAM167A, FAM241A, RALA, LMO7, GPAT3, TENT5B,
PLCB2, ISG20, RALB, LRRFIP1, CCDC91, LINC03040, GRAMD2B, CLCN4, SCML1, ZNF532, GPNMB, YWHAZ, SETD6, HOXB9, MRPS33, GSTO1, C12orf75, TBX19, DYDC2, GMPR, TBC1D19, CDK6, MX2, APOBEC3A, REPIN1,
CD101, IKBKE-AS1, SMS, MBP, CDC42EP3, FUCA2, FABP6, NEDD9, TTC39C, TRIB3, ABHD4, H3-3B, CTSZ, SPATS2L, DENND1B, HPS3, JMJD8, LOC100507412, NHS, ACE, MAP3K8, SLC7A2, AMOTL2, SLC9A8, TMED2,
CD27-AS1, PMAIP1, PLEKHG3, SYDE2, NEDD4L, ABHD10, RBP5, MAFK, DNAAF19, PIK3AP1, ENKD1, INTS6L, CLIC1, MGST2, TPRG1L, NPL, PDZK1, MORN2, UST, SPICE1, SMARCA4, ECHDC1, LTBR, MYO10, DPP7,
ETS2, STON2, DLGAP1-AS2, LRRK1, NEK11, ARHGEF37, LINC01176, TCHP, LINC01588, CEBPB, LINC00667, PYROXD2, GSAP, OCIAD2, CD27, KANK1, GCLC, GLIPR1L1, PERP, IKBKE, NHSL1, NAT1, TRIQK, NIBAN1, ALG1L2,
PSD3, IFITM2, NAAA, KIAA0040, SMAD3, SMYD2, EDC3, GPR156, PLEKHA6, GPX1, CRIPT, IRF7, FAM86B3P, CHST14, IFITM1, RAPGEF5, MGLL, DDC, TOB2P1, GCNT2, S100A5, IRF2BP2, TTC7A, TRABD2A, SUPT4H1,
COMMD7, SH2D4A, PEAR1, DDX60L, PTPRE, SMPDL3A, LOC100507462, MAP3K1, S100A6, BIRC3, VDR, SLC7A8, PRECSIT, NIPAL1, TNS3, C1RL, CNN3, RNU2-1, TIFA, PTBP3, PRAG1, TMCC3, ADGRE5, DYRK3, LCLAT1,
SPOCD1, PRNP, BHLHE41, YWHAB, NOL3, ADIRF, TAF1A-AS1, SLC16A3, ATOH8, RPS6KA2, NUBP1, SLC29A3, IGF2BP3, C9orf152, HPSE, GADD45A, CFAP58, MAP3K21, CANX, ST7, WDR31, ABCG2, PLEKHB2, AFF1, PAQR8,
HECA, CEP41, TMEM184A, PLB1, POLR3C, TTC23L, ICAM1, LRRC8D, SASH1, KIAA1217, TNFRSF18, TSPOAP1-AS1, THBS4, RAB38, FTL, FRK, TMEM144, GBP3, LRIG3, BCL2L11, PDE6B, COX17, FTH1, FIRRM, PAPLN,
SVIL, CENPS, JDP2, ZNF252P, CFAP61, POC5, STK40, WWP2, FXYD5, ADIRF-AS1, MEIS2, KCNN4, GABARAPL1, LINC00673, CETN2, SAMD9L, NAPG, AKNA, MDK, TMEM14C, BEST1, LYST, LAMB1, ARL4C, SERPINB9,
ORAI2, PMEPA1, ADM, VEZF1, GRB10, MAML3, REM2, TLE1, SLCO3A1, DERA, DPYSL2, BCL2, GOLGA7B, SPATA17, MAP7, TIGD4, LRRC49, ACSS1, SYNE3, STARD13, CMTR2, NCEH1, TMEM79, PLEKHG6, PGM2L1,
RNU2-2, ACY1, AIG1, PLBD1, CAPG, DLGAP1-AS1, RASAL2-AS1, LOC100287290, ARHGDIB, RGS16, PSENEN, COL9A2, STK39, PUM2, HUS1, CIART, NEK2, NDRG4, B4GALT1, CNOT2, S100A1, SLC35F2, CBR3, FHIP1A, S100A4,
ABLIM1, ATP1B1, ERBIN, ADAM10, C5orf22, HOXB7, FERMT1, PYCARD, TPRA1, RNF43, SHROOM3, SP140, MX1, GRAMD1B, OSBPL9, MLEC, ST3GAL1, SH3BGRL3, PRDM1, SMOX, GLCCI1, MB21D2, ZNF706, TMEM106A, FLVCR2,
MPZL3, DUSP4, N4BP2L1, ZFP36L2, PTER, CYP2S1, STC2, FBXO16, DKFZP586I1420, TNFRSF21, IFNGR1, KRT18, MYB, AHR, PTPN13, BUD31, SURF1, PHEX, ARHGEF2, SHC4, ME1, LRGUK, SQSTM1, BAMBI, GCNT1,
DYNLT3, FOXJ3, GALNT3, ARHGAP31, RAB5IF, ABHD14A-ACY1, PDE4DIP, BCAN, ENC1, MOK, BCL10, DGAT2, PARP10, PTGFRN, PCNX2, THAP10, CYTOR, IL6R, PTP4A2, MAST4, TRIP6, KLHDC9, ANKH, AMMECR1, TMEM14B,
SLC25A43, GPRC5A, TCTN2, RAC2, DHRS7, STYXL1, COXFA4L2, PPM1H, CARS1, CILK1, CARMIL1, LBX2, HHIPL2, GPR39, ADGRG1, TXK, TRPV4, LGALS3BP, USP3, ABHD2, FTH1P3, ARHGAP12, ITGAX, TMTC2, C3orf52,
C1orf220, VAMP5, DNAJC10, SMIM30, ASS1, LMCD1, LINC00467, CBFB, IQCJ-SCHIP1, TPBG, FUT1, ITGAV, EPS8
